GO term: nuclear fragmentation involved in apoptotic nuclear change
Species: Rattus norvegicus
Database: Gene Ontology annotations
Description: The breakdown of the nucleus into small membrane-bounded compartments, or blebs, each of which contain compacted DNA.
Identifier: GO:0030264
Synonyms: apoptotic nuclear fragmentation; nucleus fragmentation
Parent terms: is a nuclear membrane organization; part of apoptotic nuclear changes
Aspect: biological process
Evidence codes: IDA direct assay

Genes annotated directly (1):
- Gper1 (G protein-coupled estrogen receptor 1): involved in, IDA PMID:23907461
